Organism: Xenopus laevis
Source: Alliance of Genome Resources disease annotations
Evidence codes: IEA electronic annotation

Associated genes (2):
- amfr.L (autocrine motility factor receptor L homeolog): implicated via orthology, IEA based on AMFR (Hsa)
- amfr.S (autocrine motility factor receptor S homeolog): implicated via orthology, IEA based on AMFR (Hsa)

Disease: hereditary spastic paraplegia 89
A hereditary spastic paraplegia characterized by infantile or early childhood onset of lower limb spasticity that has material basis in homozygous mutation in the AMFR gene on chromosome 16q13.
Identifier: DOID:0070458
Synonyms: autosomal recessive spastic paraplegia 89; SPG89
Parent terms: is a autosomal recessive disease; is a hereditary spastic paraplegia
